Organism: Homo sapiens
Source: Enrichr library Virus-Host PPI P-HIPSTer 2020
Set type: human proteins that interact, or are predicted to interact, with a virus or viral protein
Resource: http://phipster.org/

Genes (57):
- AP2A1 (adaptor related protein complex 2 subunit alpha 1)
- APP (amyloid beta precursor protein)
- ARHGEF4 (Rho guanine nucleotide exchange factor 4)
- ATM (ATM serine/threonine kinase)
- B2M (beta-2-microglobulin)
- BAG3 (BAG cochaperone 3)
- BRCA1 (BRCA1 DNA repair associated)
- CD8A (CD8 subunit alpha)
- CDK2 (cyclin dependent kinase 2)
- CSNK2A1 (casein kinase 2 alpha 1)
- CTNNB1 (catenin beta 1)
- EGFR (epidermal growth factor receptor)
- ENO1 (enolase 1)
- ERBB2 (erb-b2 receptor tyrosine kinase 2)
- ERBB3 (erb-b2 receptor tyrosine kinase 3)
- EZR (ezrin)
- FN1 (fibronectin 1)
- GRB2 (growth factor receptor bound protein 2)
- GRK2 (G protein-coupled receptor kinase 2)
- GSK3B (glycogen synthase kinase 3 beta)
- HLA-A (major histocompatibility complex, class I, A)
- HLA-DMA (major histocompatibility complex, class II, DM alpha)
- IGSF8 (immunoglobulin superfamily member 8)
- ITGA4 (integrin subunit alpha 4)
- KIR3DS1 (killer cell immunoglobulin like receptor, three Ig domains and short cytoplasmic tail 1)
- LGALS1 (galectin 1)
- LILRB1 (leukocyte immunoglobulin like receptor B1)
- LILRB2 (leukocyte immunoglobulin like receptor B2)
- MSN (moesin)
- NFKB1 (nuclear factor kappa B subunit 1)
- NPM1 (nucleophosmin 1)
- PFAS (phosphoribosylformylglycinamidine synthase)
- PIK3R1 (phosphoinositide-3-kinase regulatory subunit 1)
- PSMB6 (proteasome 20S subunit beta 6)
- RELA (RELA proto-oncogene, NF-kB subunit)
- SFN (stratifin)
- SQSTM1 (sequestosome 1)
- SRC (SRC proto-oncogene, non-receptor tyrosine kinase)
- STAT1 (signal transducer and activator of transcription 1)
- STAT3 (signal transducer and activator of transcription 3)
- SUMO1 (small ubiquitin like modifier 1)
- SUMO2 (small ubiquitin like modifier 2)
- TARS1 (threonyl-tRNA synthetase 1)
- TERF1 (telomeric repeat binding factor 1)
- TERF2 (telomeric repeat binding factor 2)
- THBS1 (thrombospondin 1)
- TRIB3 (tribbles pseudokinase 3)
- TRIM21 (tripartite motif containing 21)
- UBC (ubiquitin C)
- UBD (ubiquitin like modifier D)
- VCAM1 (vascular cell adhesion molecule 1)
- YWHAB (tyrosine 3-monooxygenase/tryptophan 5-monooxygenase activation protein beta)
- YWHAE (tyrosine 3-monooxygenase/tryptophan 5-monooxygenase activation protein epsilon)
- YWHAG (tyrosine 3-monooxygenase/tryptophan 5-monooxygenase activation protein gamma)
- YWHAH (tyrosine 3-monooxygenase/tryptophan 5-monooxygenase activation protein eta)
- YWHAQ (tyrosine 3-monooxygenase/tryptophan 5-monooxygenase activation protein theta)
- YWHAZ (tyrosine 3-monooxygenase/tryptophan 5-monooxygenase activation protein zeta)

Set: Norovirus Hu/GII-4/CGMH11/2006/TW major viral capsid protein
